Organism: Homo sapiens
Source: LncTarD

Positively regulated targets (3):
- DAPK2 (death associated protein kinase 2): Laryngeal carcinoma, DNA methylation, cell proliferation(-);cell migration(-);cell invasion(-);epithelial to mesenchymal transition(-); PMID 32111441
- VEGFA (vascular endothelial growth factor A): Laryngeal carcinoma, DNA methylation, cell proliferation(-);cell migration(-);cell invasion(-);epithelial to mesenchymal transition(-); PMID 32111441
- PIK3R2 (phosphoinositide-3-kinase regulatory subunit 2): Laryngeal carcinoma, DNA methylation, cell proliferation(-);cell migration(-);cell invasion(-);epithelial to mesenchymal transition(-); PMID 32111441

Regulator (lncRNA or gene): LINC00886 (long independently transcribed non-coding RNA 886)
